Organism: Homo sapiens
Source: miEAA, NPInter mature

microRNAs (1):
hsa-miR-93-3p

microRNA set: ICAM4
